Organism: Homo sapiens
Source: Harmonizome dataset GO Molecular Function Annotations 2023
Set type: molecular function
Association: gene-molecular function associations from curated gene annotations
Measurement: association by literature curation

Genes (225):
AHR, AKR1B1, ANKRD23, ARID4A, ARID4B, ARID5A, ARID5B, ASH2L, ATF3, ATF4, ATF5, ATF6, ATF6B, ATF7, ATMIN, ATOH7, BAHD1, BASP1, BCOR, BMAL1, BRCA1, BRD4, BRD7, CALCOCO1, CARM1,
CDK5RAP2, CDX1, CEBPA, CEBPB, CHD3, CIITA, CREB3L1, CREB3L2, CREB3L3, CRY2, CTCF, CTCFL, CYP1A1, DDIT3, DHX36, DHX9, DLX5, DUX3, DUX4L1, DUX4L2, DUX4L3, DUX4L4, DUX4L5, DUX4L6, DUX4L7,
DUX4L9, DUX5, DUXA, DUXB, EGR1, EGR2, ELK1, ERBB4, ETS1, ETV5, FLI1, FOS, FOXA1, FOXA2, FOXA3, FOXC1, FOXC2, FOXH1, FOXI1, FOXJ1, FOXK1, FOXK2, FOXN1, FOXO3, GABPA,
GABPB1, GATA1, GATA3, GATA4, GATA5, GATA6, GFI1, GLI1, GLIS2, GRHL1, HAND1, HAND2, HDAC4, HDAC5, HHEX, HINFP, HMGA2, HMGB1, HMGB2, HNF1A, HNF4A, HNRNPL, HOXC13, HSF1, IRF1,
JUN, JUND, KCNH2, KDM5A, KLF1, KLF11, KLF15, KLF17, KLF4, KMT2D, LIN54, MACROH2A1, MACROH2A2, MAFK, MEF2C, MEN1, MESP1, MSX2, MTERF3, MZF1, NANOG, NCOR1, NFE2L2, NFKB1, NFYA,
NFYB, NFYC, NKX2-1, NKX2-5, NKX3-1, NR1D1, NR1H3, NR5A2, PAX2, PAX6, PAX8, PBX1, PER1, PER2, PER3, PITX2, POU2F2, POU5F1, PPARG, PRDM16, PRDM5, PRDM9, PROX1, PSG1, RBBP5,
RELA, REST, RFX3, RFX6, RNF10, RUNX1, RXRA, SFPQ, SIX1, SMAD3, SMAD4, SMAD6, SMARCA2, SNCA, SOX10, SOX11, SOX12, SOX13, SOX17, SOX18, SOX2, SOX4, SOX5, SOX6, SOX7,
SPI1, STAT3, SUV39H1, SUV39H2, TAF2, TAF7, TAF9, TAL1, TBL1X, TBL1XR1, TBP, TBX18, TBX21, TCF12, TCF7, TCF7L2, TFAM, TFAP2A, TFAP4, TFE3, TFEB, THRA, TNF, TP53, TP73,
VSX1, WT1, XRCC5, XRCC6, YAP1, YY1, ZBED2, ZBED4, ZBED6, ZBTB14, ZBTB20, ZBTB46, ZBTB48, ZBTB8A, ZNF174, ZNF217, ZNF263, ZNF281, ZNF335, ZNF513, ZNF568, ZNF579, ZNF639, ZNF658, ZNF746

Set: transcription regulatory region nucleic acid binding
Interacting selectively and non-covalently with a nucleic acid region that regulates a nucleic acid-based process. Such processes include transcription, DNA replication, and DNA repair. (Gene Ontology, GO_0001067)
Link: http://amigo.geneontology.org/amigo/term/GO:0001067
